Chordoma
Homo sapiens, Enrichr library Rare Diseases AutoRIF Gene Lists

Set type: genes associated with a disease
Resource: https://amp.pharm.mssm.edu/geneshot/

Genes (129):
ABO AFP AGA ARC ATM BAD BCR BIRC5 BOLL BRAF C2 C3 C5 C6 C7 CAD CASP3 CAST CCL3 CCS CD24 CD274 CD34 CD4 CD44
CD68 CDK4 CDK6 CDKN2A CDKN2B CEACAM5 COIL CPO CSF1R CSPG4 CTNNB1 CTSK EFS EGF EGFR EIF4E EPCAM ERBB2 ERG ETS2 EWSR1 EZH2 FAS FGF2 FGFR1
FGFR4 FOXP3 GAN GFAP GK GPI HGF HIF1A HP HRAS IDH1 IDH2 IGF1R INSR IVD KDR KIT KRAS KRT19 KY LGALS3 LMX1A MAL MAP2K1 MAPK1
MARCO MARS1 MDM2 MKI67 MOK MSC MTAP MTOR MVD MYC NF1 NODAL NR4A3 NRAS NSF OSCAR PALM PAX8 PCNA PDCD1LG2 PDGFA PDGFB PDGFRA PDGFRB PIK3CA
POMC PTEN PTGS2 PTS REN S100P SELL SHH SLC4A3 SMARCB1 SOX10 SOX2 SOX5 SOX6 SOX9 SRC SRI SRY STAT3 STRADA TES TFE3 TP53 TSC1 TSC2
TTPA UNG VIM VIP
